Gene list: protein sumoylation
Species: Homo sapiens
Database: Harmonizome dataset GO Biological Process Annotations 2023
Description: The process in which a SUMO protein (small ubiquitin-related modifier) is conjugated to a target protein via an isopeptide bond between the carboxyl terminus of SUMO with an epsilon-amino group of a lysine residue of the target protein. (Gene Ontology, GO_0016925)
Link: http://amigo.geneontology.org/amigo/term/GO_0016925
Set type: biological process
Association: gene-biological process associations from curated gene annotations
Measurement: association by literature curation

Genes (47):
- BCL11A (BCL11 transcription factor A)
- CBX4 (chromobox 4)
- EGR2 (early growth response 2)
- EID3 (EP300 interacting inhibitor of differentiation 3)
- EYA1 (EYA transcriptional coactivator and phosphatase 1)
- HDAC4 (histone deacetylase 4)
- HDAC9 (histone deacetylase 9)
- IFIH1 (interferon induced with helicase C domain 1)
- KIAA1586 (KIAA1586)
- MDM2 (MDM2 proto-oncogene)
- NSMCE1 (NSE1 component of SMC5/6 complex)
- NSMCE2 (NSE2 SUMO ligase component of SMC5/6 complex)
- NSMCE3 (NSE3 component of SMC5/6 complex)
- NSMCE4A (NSE4A component of SMC5/6 complex)
- PIAS1 (protein inhibitor of activated STAT 1)
- PIAS2 (protein inhibitor of activated STAT 2)
- PIAS3 (protein inhibitor of activated STAT 3)
- PIAS4 (protein inhibitor of activated STAT 4)
- PML (PML nuclear body scaffold)
- RANBP2 (RAN binding protein 2)
- RANGAP1 (Ran GTPase activating protein 1)
- RNF212 (ring finger protein 212)
- RNF212B (ring finger protein 212B)
- SAE1 (SUMO1 activating enzyme subunit 1)
- SENP1 (SUMO specific peptidase 1)
- SENP5 (SUMO specific peptidase 5)
- SLF1 (SMC5/6 complex localization factor 1)
- SLF2 (SMC5/6 complex localization factor 2)
- SMC5 (structural maintenance of chromosomes 5)
- SMC6 (structural maintenance of chromosomes 6)
- STX1A (syntaxin 1A)
- SUMO1 (small ubiquitin like modifier 1)
- SUMO1P1 (SUMO1 pseudogene 1)
- SUMO2 (small ubiquitin like modifier 2)
- SUMO3 (small ubiquitin like modifier 3)
- SUMO4 (small ubiquitin like modifier 4)
- TOPORS (TOP1 binding arginine/serine rich protein, E3 ubiquitin ligase)
- TRIM27 (tripartite motif containing 27)
- TRIM28 (tripartite motif containing 28)
- TRPM4 (transient receptor potential cation channel subfamily M member 4)
- UBA2 (ubiquitin like modifier activating enzyme 2)
- UBE2I (ubiquitin conjugating enzyme E2 I)
- UHRF2 (ubiquitin like with PHD and ring finger domains 2)
- ZBED1 (zinc finger BED-type containing 1)
- ZMIZ1 (zinc finger MIZ-type containing 1)
- ZMIZ2 (zinc finger MIZ-type containing 2)
- ZNF451 (zinc finger protein 451)
